negative regulation of oxidative stress-induced intrinsic apoptotic signaling pathway
Homo sapiens, Harmonizome dataset GO Biological Process Annotations

Any process that stops, prevents or reduces the frequency, rate or extent of an oxidative stress-induced intrinsic apoptotic signaling pathway. (Gene Ontology, GO_1902176)

Link: http://amigo.geneontology.org/amigo/term/GO:1902176
Set type: biological process
Association: gene-biological process associations from curated gene annotations
Measurement: association by literature curation

Genes (19):
AKT1, BAG5, GPX1, HIF1A, HSPB1, HTRA2, INS, MAPK7, NFE2L2, NME5, NOL3, NONO, PARK7, PINK1, PRKN, SIRT1, SOD2, TRAP1, VNN1
